# histone pre-mRNA 3'end processing complex

Organism: Gallus gallus
Source: Gene Ontology annotations
Aspect: cellular component
Evidence codes: IBA biological aspect of ancestor; IEA electronic annotation; ISS sequence or structural similarity

A ribonucleoprotein that binds to specific sites in, and is required for cleavage of, the 3'-end of histone pre-mRNAs. The complex contains the U7 snRNP and additional proteins, including the stem-loop binding protein (SLBP) and the exonuclease 3'hExo/Eri-1.

Genes annotated directly (4):
- SLBP (stem-loop histone mRNA binding protein): part of, IBA
- YBX1 (Y-box binding protein 1): part of, IEA; ISS
- LSM11 (LSM11, U7 small nuclear RNA associated): part of, IEA
- LOC422901: part of, IBA

Identifier: GO:0071204
Synonyms: histone 3'end pre-mRNA complex
Parent terms: is a nuclear protein-containing complex; is a ribonucleoprotein complex
